# SK-MEL-30

Organism: Homo sapiens
Source: Harmonizome dataset Sanger Dependency Map Cancer Cell Line Proteomics
Set type: cell line
Association: gene-cell line associations by differential expression of genes across cell lines
Measurement: protein expression by mass spectrometry

cell line derived from Melanoma Metastasis (Cell Model Passports, SIDM00392)

Higher abundance (97):
- ACE (angiotensin I converting enzyme)
- ACOT7 (acyl-CoA thioesterase 7)
- ACSL3 (acyl-CoA synthetase long chain family member 3)
- AIP (AHR interacting HSP90 co-chaperone)
- AK2 (adenylate kinase 2)
- ANXA5 (annexin A5)
- APC2 (APC regulator of Wnt signaling pathway 2)
- ARAP1 (ArfGAP with RhoGAP domain, ankyrin repeat and PH domain 1)
- ASAH1 (N-acylsphingosine amidohydrolase 1)
- ASF1B (anti-silencing function 1B histone chaperone)
- ATOX1 (antioxidant 1 copper chaperone)
- ATP6V1A (ATPase H+ transporting V1 subunit A)
- ATP6V1B2 (ATPase H+ transporting V1 subunit B2)
- ATP6V1C1 (ATPase H+ transporting V1 subunit C1)
- ATP6V1E1 (ATPase H+ transporting V1 subunit E1)
- ATP6V1F (ATPase H+ transporting V1 subunit F)
- ATP6V1G1 (ATPase H+ transporting V1 subunit G1)
- ATP6V1H (ATPase H+ transporting V1 subunit H)
- BARHL1 (BarH like homeobox 1)
- BOD1L1 (biorientation of chromosomes in cell division 1 like 1)
- CACNA2D1 (calcium voltage-gated channel auxiliary subunit alpha2delta 1)
- CAPG (capping actin protein, gelsolin like)
- CBR3 (carbonyl reductase 3)
- CCDC43 (coiled-coil domain containing 43)
- CDH26 (cadherin 26)
- CDK2 (cyclin dependent kinase 2)
- CDON (cell adhesion associated, oncogene regulated)
- CDS2 (CDP-diacylglycerol synthase 2)
- CGGBP1 (CGG triplet repeat binding protein 1)
- CHMP2B (charged multivesicular body protein 2B)
- COA4 (cytochrome c oxidase assembly factor 4 homolog)
- CORO1B (coronin 1B)
- CTTN (cortactin)
- DHX40 (DEAH-box helicase 40)
- EPHA5 (EPH receptor A5)
- EPM2AIP1 (EPM2A interacting protein 1)
- FASN (fatty acid synthase)
- FDPS (farnesyl diphosphate synthase)
- FILIP1L (filamin A interacting protein 1 like)
- FKBP1A (FKBP prolyl isomerase 1A)
- GMNN (geminin DNA replication inhibitor)
- GSN (gelsolin)
- GSTO1 (glutathione S-transferase omega 1)
- GSTP1 (glutathione S-transferase pi 1)
- GTPBP3 (GTP binding protein 3, mitochondrial)
- HSP90AB4P (heat shock protein 90 alpha family class B member 4, pseudogene)
- HSPA2 (heat shock protein family A (Hsp70) member 2)
- IDI1 (isopentenyl-diphosphate delta isomerase 1)
- IGSF8 (immunoglobulin superfamily member 8)
- INPPL1 (inositol polyphosphate phosphatase like 1)
- IRAK2 (interleukin 1 receptor associated kinase 2)
- ISG20 (interferon stimulated exonuclease gene 20)
- ITSN1 (intersectin 1)
- JUND (JunD proto-oncogene, AP-1 transcription factor subunit)
- LAMTOR5 (late endosomal/lysosomal adaptor, MAPK and MTOR activator 5)
- LCLAT1 (lysocardiolipin acyltransferase 1)
- LGALS3 (galectin 3)
- LGALS8 (galectin 8)
- LIN28B (lin-28 RNA binding posttranscriptional regulator B)
- MAP3K7 (mitogen-activated protein kinase kinase kinase 7)
- MED17 (mediator complex subunit 17)
- MRPS21 (mitochondrial ribosomal protein S21)
- MYCBP2 (MYC binding protein 2)
- MYO1G (myosin IG)
- MYO5A (myosin VA)
- NEU1 (neuraminidase 1)
- PACSIN2 (protein kinase C and casein kinase substrate in neurons 2)
- PANK2 (pantothenate kinase 2)
- PGM1 (phosphoglucomutase 1)
- PGM5 (phosphoglucomutase 5)
- POP7 (POP7 ribonuclease P/MRP subunit)
- PPFIA1 (PPFI scaffold protein A1)
- PPME1 (protein phosphatase methylesterase 1)
- PSMG3 (proteasome assembly chaperone 3)
- PSMG4 (proteasome assembly chaperone 4)
- QDPR (quinoid dihydropteridine reductase)
- RAB27A (RAB27A, member RAS oncogene family)
- RGS10 (regulator of G protein signaling 10)
- RREB1 (ras responsive element binding protein 1)
- SCARB1 (scavenger receptor class B member 1)
- SDCBP (syndecan binding protein)
- SLITRK5 (SLIT and NTRK like family member 5)
- SMS (spermine synthase)
- SNCA (synuclein alpha)
- SNX5 (sorting nexin 5)
- SORT1 (sortilin 1)
- STX7 (syntaxin 7)
- STXBP1 (syntaxin binding protein 1)
- STXBP4 (syntaxin binding protein 4)
- TDRD7 (tudor domain containing 7)
- TUBB2A (tubulin beta 2A class IIa)
- TUBB4A (tubulin beta 4A class IVa)
- UNG (uracil DNA glycosylase)
- VAT1 (vesicle amine transport 1)
- WDR55 (WD repeat domain 55)
- WIPF2 (WAS/WASL interacting protein family member 2)
- ZFYVE16 (zinc finger FYVE-type containing 16)

Lower abundance (99):
ACSF3 ACTG1P22 ARHGAP25 ASB7 ATP1B1 BAZ1A BCKDK BUD13 C5orf15 CAV1 CBX5 CHD1 COL4A1 COLGALT2 COMTD1 COQ9 CRELD1 CTDSPL2 DCLK1 DCUN1D5 DDX23 DENND4A DHX38 EI24 EPN3
FBXO7 FLAD1 FLRT3 GALNS GAS7 GLT8D1 GNG5 GPR107 GPRIN1 HIRIP3 HNRNPUL1 ILF2 KHK KNTC1 MAP7D3 MFAP1 MLLT1 MON2 MRFAP1 MTHFD1L MYL4 MYO6 NFXL1 NUP85 PARP4
PEX1 PHKA2 PHYKPL PIP4P1 PKP3 PLGRKT PNISR PNKP PNP POLR2A PPIL2 PRDX1 PRPF38A PTER PUS1 RAB31 RAD50 RBBP5 RBM15B RBMX RCOR1 SCCPDH SERPINA10 SMC6 SNUPN
STRN4 STX4 STXBP3 SYMPK SYTL2 TAF12 TAF5 TBC1D22A TCF20 TGFB1I1 TICRR TNFRSF10B TOR1B TRIM47 TTN UBN1 USP47 UTP23 VHL XPR1 YES1 ZMYM2 ZNF462 ZNF512B

Link: https://cellmodelpassports.sanger.ac.uk/passports/SIDM00392
